Phenotype: abnormal lymph node secondary follicle morphology
Species: Mus musculus
Database: Mouse Genome Informatics, Mammalian Phenotype annotations of single-gene genotypes
Description: any structural anomaly of a lymph node primary follicle that has undergone antigenic challenge and is characterized by a ring of concentrically packed B lymphocytes surrounding a germinal center, which contains proliferating B cells, and a mantle area that contains nondividing B cells and some helper T cells with macrophages and follicular dendritic cells interspersed
Identifier: MP:0002346
Parent terms: is a abnormal lymph node B cell domain morphology
Child terms with annotated genes: abnormal lymph node germinal center morphology (22)

Genes whose perturbation gives this phenotype (4):
- Cebpb (CCAAT/enhancer binding protein beta): Cebpb<tm1Vpo>/Cebpb<tm1Vpo> PMID:7744000
- Hr (Hr, lysine demethylase and nuclear receptor corepressor): Hr<USP>/Hr<USP> PMID:7640630
- Lat (linker for activation of T cells): Lat<tm1.1Mal>/Lat<tm1.1Mal> PMID:16887989
- Cdkn2b (cyclin dependent kinase inhibitor 2B): Cdkn2b<tm1Bbd>/Cdkn2b<tm1Bbd> PMID:10880462

Further genes annotated to more specific terms (20):
Traf2 Cd37 Nfkb2 Cd40 Pou2af1 Prkcd Btk Cd40lg Tnf Bcl6 Igh Lgals9 Irf4 Unc13d Ccr7 Rc3h1 Cxcl13 Klhl6 Bhlhe40 Rras2
